Organism: Bos taurus
Source: Gene Ontology annotations
Aspect: biological process
Evidence codes: IBA biological aspect of ancestor; IEA electronic annotation; ISS sequence or structural similarity

Genes annotated directly (6):
- ESR1 (estrogen receptor 1): involved in, ISS; IEA
- SSTR1 (somatostatin receptor 1): involved in, IBA
- NRIP1 (nuclear receptor interacting protein 1): involved in, IBA; IEA
- MYOD1 (myogenic differentiation 1): involved in, ISS
- SSTR2 (somatostatin receptor 2): involved in, IBA
- MYOG (myogenin): involved in, ISS; IEA

Genes annotated directly: involved in, IEA (12):
A0AAF6ZDH4, ZNF703, RAMP3, GPER1, EGFR, KAT5, H2AZ1, NCOA3, ESR2, RUVBL2, POU4F1, CCDC62

GO term: cellular response to estradiol stimulus
Any process that results in a change in state or activity of a cell (in terms of movement, secretion, enzyme production, gene expression, etc.) as a result of stimulus by estradiol, a C18 steroid hormone hydroxylated at C3 and C17 that acts as a potent estrogen.
Identifier: GO:0071392
Synonyms: cellular response to E2 stimulus
Parent terms: is a response to estradiol; is a cellular response to lipid; is a cellular response to oxygen-containing compound
